Compound: CHEMBL521784
Species: Homo sapiens
Database: DSigDB
Evidence: text mining of abstracts

Genes named with it (43):
- ABCA1 (ATP binding cassette subfamily A member 1): PMID 21036122, 23972649, 24699252, 24248736, 24248736, 23817201
- ACOX2 (acyl-CoA oxidase 2): PMID 23635848, 20805095, 22004427, 21058010, 23775458
- ADCY8 (adenylate cyclase 8): PMID 24184446, 20433310, 21081806, 21501081, 21405953
- AGT (angiotensinogen): PMID 21998262, 20233688, 23150508, 25020653, 22802221, 20435851
- ATP8A2 (ATPase phospholipid transporting 8A2): PMID 19828703, 22113232, 24633352, 23751609, 24332167, 22207728
- AURKB (aurora kinase B): PMID 21871266, 22948155, 23444402, 22004427, 21671887, 23604714
- CACNA1S (calcium voltage-gated channel subunit alpha1 S): PMID 22113232, 21876070, 20412795, 20384943, 20384943
- COX8C (cytochrome c oxidase subunit 8C): PMID 23529232, 21426317, 21629780, 20144888, 23986518
- CSF2RA (colony stimulating factor 2 receptor subunit alpha): PMID 20553914, 22426035, 22816608, 20639220, 23380688, 20435851
- DDR2 (discoidin domain receptor tyrosine kinase 2): PMID 20383031, 21784969, 20961601, 20384943, 23902231, 20500512
- DECR1 (2,4-dienoyl-CoA reductase 1): PMID 22568895, 24184446, 22461176, 20154258, 21371456, 21732365
- EDN1 (endothelin 1): PMID 23839207, 23839207, 21687504, 22322975, 24917060, 20511415
- EPHB2 (EPH receptor B2): PMID 24633352, 23485583, 24699252, 24196231, 20110729, 22796645
- F9 (coagulation factor IX): PMID 20435153, 20349046, 22207728, 23444402, 23499558, 23773522
- ICAM1 (intercellular adhesion molecule 1): PMID 20135060, 21397034, 24161392, 24525312, 23539217, 23856650
- IL6 (interleukin 6): PMID 20044514, 22206755, 22206755, 22260254, 22260254, 23856650
- ISYNA1 (inositol-3-phosphate synthase 1): PMID 21375526, 21426317, 23434456, 23434456, 21217076, 24904214
- KNG1 (kininogen 1): PMID 21998262, 19897709, 23418089, 24478391, 20511415, 23382414
- MAPK3 (mitogen-activated protein kinase 3): PMID 22542618, 23972649, 22818390, 23902231, 20618305
- MMEL1 (membrane metalloendopeptidase like 1): PMID 21342433, 20508902, 24633352, 23402318, 21095237, 24332167
- MTG1 (mitochondrial ribosome associated GTPase 1): PMID 22377671, 20965238, 23172836, 20374259, 23892039, 21058010
- PDE4A (phosphodiesterase 4A): PMID 21732365, 21732365, 21784969, 21784969, 24146440
- PLXNA3 (plexin A3): PMID 23007916, 23329646, 21095344, 21183739, 24146440
- POLD4 (DNA polymerase delta 4, accessory subunit): PMID 24633352, 23264443, 22207728, 22818390, 24248736, 23817201
- PPP1R12A (protein phosphatase 1 regulatory subunit 12A): PMID 22948155, 20354679, 22004427, 20374259, 21058010, 20110729
- PPP1R14A (protein phosphatase 1 regulatory inhibitor subunit 14A): PMID 20354679, 21699756, 21784969, 20374259, 23604714, 21058010
- PPT1 (palmitoyl-protein thioesterase 1): PMID 23007916, 20392462, 23635848, 21375526, 20050852
- PRDX2 (peroxiredoxin 2): PMID 20590159, 21801963, 24253251, 23533502, 19961846, 24386454
- PTGER3 (prostaglandin E receptor 3): PMID 21095237, 20433310, 21591981, 20856817, 23892039, 22866894
- PTGER4 (prostaglandin E receptor 4): PMID 21095237, 20664890, 20433310, 20856817, 20941457, 24845544
- PTGIR (prostaglandin I2 receptor): PMID 20664901, 22517902, 22627170, 23986518, 24682422
- PTGS1 (prostaglandin-endoperoxide synthase 1): PMID 22080487, 19932480, 20361303, 22102320, 20154258, 21629780
- RHO (rhodopsin): PMID 24749494, 23648207, 20412795, 24401273, 23434456, 21382382
- ROCK1 (Rho associated coiled-coil containing protein kinase 1): PMID 21044618, 23521814, 22948155, 22113232, 22322975, 24742984
- SLC25A20 (solute carrier family 25 member 20): PMID 23563025, 22878920, 22508433, 20233688, 19936759, 21885830
- SLC7A1 (solute carrier family 7 member 1): PMID 23839207, 20033351, 20805095, 23485583, 24781737, 24904214
- TBXA2R (thromboxane A2 receptor): PMID 23688698, 23279270, 19828703, 20664901, 24736499, 20233688
- TFRC (transferrin receptor): PMID 24408324, 23751609, 20139897, 20664901, 21251196, 20858477
- TNF (tumor necrosis factor): PMID 23402318, 24161392, 21371456, 21732365, 22206755, 22206755
- VASP (vasodilator stimulated phosphoprotein): PMID 21095237, 20433310, 21591981, 20941457, 23775458
- VCAM1 (vascular cell adhesion molecule 1): PMID 21397034, 21397034, 23539217, 22406435, 22406435
- VTRNA1-1 (vault RNA 1-1): PMID 21998141, 22610171, 22627170, 24682422, 24329566
- WDTC1 (WD and tetratricopeptide repeats 1): PMID 21342433, 20508902, 23149844, 24408324, 23402318, 20139897
